Transcription factor: VDR (vitamin D receptor) (part 4 of 4)
Species: Homo sapiens
Database: TFLink, small- and large-scale evidence

Targets, continued:
ANKRD10, SGK1, PRRC2A, ANKRD13C, ZNF844, RDH5, EXOSC9, TNS2, CD151, CLDN7, SNRPF, SLC34A1, LRP10, TIE1, ZNHIT6, VPS28, BBS1, PCDHGC3, LMBR1L, PKNOX2, CDV3, FANCG, NIN, SIL1, CDKN1B,
SYNGAP1, DAGLB, PDIA6, DMAC2L, UQCC1, PIP5K1A, DDOST, SRSF7, SRBD1, EEF1B2, SLC25A15, PRKCSH, ERICH1, HEATR1, POLR1A, PDS5B, BMP8B, GPC4, EEF2K, WNT5B, IGFL4, MGAT1, SCARB2, JADE1, TEPSIN,
DIAPH1, SCPEP1, ASNSD1, GNS, SPOP, SP2, FNDC3B, WDR90, CCER2, FMO5, NUDT2, SDSL, NUP50, FCRLA, CDKL2, DNAJC7, RUBCNL, ZNF266, MT-CO2, MSH5, EBP, NAGPA, ZNF500, ZNF37A, BABAM2,
PPP2R2A, ZNF791, TAX1BP3, FDXR, SLC52A3, YOD1, NKX6-3, CDIP1, SAMD12, MEIOB, CD93, NPFF, PPP1R13L, NDUFAF7, LARS2, TRDJ1, SPAG16, BPIFC, JMJD7, TBL1XR1, TOX2, BRK1, SRFBP1, SATB1, PLA2G4F,
SFI1, ZNF503, P2RY11, CYB5D2, IGLV6-57, RPL35, CACUL1, GADD45GIP1, ECE1, ZFPL1, RAD52, RBPMS2, GUK1, SAMM50, RSRC2, IFT52, NFRKB, ADCY7, SLC5A4, GALNT18, PITPNM2, NLRX1, ANKRD1, ERCC4, PPP5D1P,
TTC9, ATP8B3, RPF2, PGM2L1, ANP32B, SLF2, ABCA1, ZNF610, WDR88, CLDN23, PNPLA4, BCCIP, ZFP91-CNTF, DYNLRB2, RPL32, VIP, IFNAR2, ARFIP1, SP9, CAB39, COL4A5, PHF19, TRPV2, ST8SIA1, TRIM47,
NREP, CLU, RXYLT1, GPR35, HSD17B7, PLA2G12B, SNTB2, NSMCE3, SPINT2, BFAR, MCC, NMNAT2, TOMM7, CTSS, CATIP, ABCC3, ONECUT1, VPS37B, CNTNAP1, CEMP1, C1orf216, BLNK, CYP2R1, EIF2B4, DHRS1,
SCRN2, CXCL2, ZBTB26, RNPEP, NUP155, TIMM23B, SPATA20, POLR2I, FAM89A, SPEF1, UBE2L3, BCAS4, COQ2, DQX1, ATAD5, TTC27, PNPT1, PGAP4, APOM, PRTN3, MTCH2, GOLGB1, POM121L2, XPNPEP3, CDC42SE1,
ZNF830, MYOF, BRME1, FLOT2, GRM8, RPS4Y1, DNMT3B, PDE4D, NSMCE4A, PAQR5, DDX51, TGFB1, DNASE1, GDI2, ANKRD33B, MFHAS1, RPIA, MROH1, GABPB2, CENPT, TMEM65, MAPKAPK5, SLC35B1, AKNAD1, GPR61,
FLI1, BAG3, S100A2, DNAJB13, PRRT1, PDPK1, ZNFX1, SLC34A3, DCAF6, SLC25A32, ALKBH2, ELF1, UTS2B, TMEM245, LRRC8E, RXFP3, SHBG, TVP23B, ABI3BP, TXNL4A, IPO8, FIRRM, SESN2, ZDHHC22, TNFRSF1A,
MESP1, GIGYF2, ST6GAL1, IKZF1, EEF2KMT, FTO, CLUH, ERAP1, ITPK1, SCLY, SUCO, PFDN1, PRPF40B, AK5, CBR1, PRDM10, FRMD1, EIF4G2, THAP10, MLH1, UCKL1, MYO18A, NUCB2, SPSB4, CALCB,
SIGLEC10, PHLDB2, ADGRL2, PRSS36, MINDY1, ZNF860, PSMB1, SARDH, FBRSL1, EPB41L5, FCHO1, CCDC138, NHSL3, KNOP1, UBXN4, PON2, DENND3, DPYSL4, EID2B, FBXW4, C19orf53, JOSD2, HAUS6, CMTM4, AHSG,
ZSCAN21, RPS27L, STXBP4, CIMIP5, POM121, CDK19, NOP10, NKTR, MAK, KLC4, NUMA1, NIBAN2, KAT8, MAP2K7, KIAA0586, TUBA1B, MAGEF1, SLC16A14, DUSP5, THOC7, SRSF3, RFK, EML6, AVIL, DDX3X,
ARF4, RPLP2, RPAIN, RPL10, TMEM44, ITPRIPL1, ZNF324, SENP1, IL6, ERH, TBP, PTPN14, RNF11, ABHD5, TRMT5, TNS3, TSPYL5, NPB, TTLL3, ARMCX5, STAT6, C21orf58, TINAGL1, COQ10A, PABPN1,
RBM42, WDR86, FAM151B, FGD2, ASH2L, TPPP, TAF6, PEX1, MRPS18A, CACNG2, ZBTB7C, ZNF587B, IFFO1, SLC75A1, AFG2B, FAAH, TIMP2, PHAF1, MARK2, OS9, AMMECR1L, ADCY4, RTTN, ATP5MF-PTCD1, FAM120AOS,
PIH1D1, EIF5, PAK4, CPNE8, LIN52, VWA7, NMNAT1, HOXA4, FKBP10, ANKRD36B, LDB2, CYP7B1, RPF1, BCLAF1, LPIN2, PTPN12, SLC30A9, BLOC1S5-TXNDC5, THOC5, SCFD1, CZIB, KIAA0319L, TMEM59, MEX3C, PTGER1,
NUP43, IFI16, TRA2A, CASS4, UVRAG, CAPG, TJP3, RAB2A, LRP1, AIM2, ZNF232, SMG9, PDCD7, CENPO, TMEM256-PLSCR3, GNAZ, NECTIN2, TP53, METTL6, IL11, TIGD4, RRP9, TGFA, INPP4B, INTS6L,
NUP214, ZNF692, PCLAF, ITGAM, UBIAD1, KLF14, ZNF875, TOP2B, RUVBL2, MIDN, PHB1, LYST, MDN1, EFHB, NR2F6, GALNT5, TXNL1, CAMTA2, NR5A1, NANP, DONSON, TNFSF10, ELK1, CNOT12, CCDC38,
ESS2, AZIN2, RXRA, THSD4, PLPP1, CCDC88A, ACTR1A, CEP78, DFFA, GMPPA, IRS2, RRAS2, ZNF593, DGKZ, SLURP2, FBXL13, NICOL1, KDM2B, RFC5, CARD14, ZNF584, NOP2, MTF2, ENPP6, BIRC3,
ANKRD11, CBFA2T2, DEPDC7, ACOT2, EIF4E2, SUV39H2, DPP4, PKIB, WNT2B, PPP2R2D, ZNF823, GKAP1, NR6A1, FNIP2, EIF4E, ADSL, VNN2, UPP2, C6orf62, TAF5L, PECAM1, ZNF16, UBE2M, TSC22D3, PEX11B,
SMCR8, ODR4, PI4K2A, GNA13, PRICKLE3, MTRNR2L1, SKP1, GABBR1, GALNT15, SNRNP70, ATG4D, TAMALIN, CASK, TTC39B, HOMEZ, RGL3, GRPR, OSGIN1, CASD1, STAG2, EDN1, TFRC, SIGLECL1, CENPF, XKRX,
SLC11A2, TRMT9B, BTBD10, EXOSC5, SIPA1L3, TYRP1, PSMA5, SASS6, POU2F2, RSPO3, NRIP1, CNGB1, TCF7L2, REV3L, HOOK1, SGIP1, EGLN1, HOXA13, OR4C16, CUL7, ADGRG3, AARS2, NSA2, BTK, LSM7,
SENP8, ZGPAT, UTP4, ENO1, ZNF3, H2AX, TRA2B, CAAP1, HDAC7, WASHC4, SAXO6, CCL26, POGLUT3, TMEM182, TUBB2A, MRPS11, EFNA4, PRPSAP1, MAN1A2, ERCC2, SDAD1, STK11IP, SDR39U1, ATP6V1D, VPS53,
SEMA3E, MANF, MCMBP, EFHD1, PLXDC2, ZNF525, GTF2E1, IFI44L, GRN, USP22, ZC3H4, ATP6V1B1, SPTA1, CHMP4A, ANAPC13, CTTNBP2, KLF5, ZNF248, MAD1L1, DCTN6, SPATA13, BSX, IFT172, HSD17B6, CCDC125,
AQP5, SLFN12, NMNAT3, BRCA2, BOK, STKLD1, CTU1, UBXN11, GNE, KCTD7, DCUN1D4, ARIH2OS, DEGS1, CTSL, WDR18, FLNB, CDKN2B, KIF3B, EPHB1, RING1, KLRG1, GNAT1, TRIM61, ECH1, SNX20,
KAT7, PPME1, ALKBH7, ERGIC3, PLEKHF2, EPOR, DRAP1, ATXN7L3B, IFT70A, CACNA1A, LACTB2, FOXP3, HLA-DMB, QRFPR, PGRMC2, EXOC1, ZBED6, CNTFR, SIRT5, KCNE4, ADGRE5, TXLNB, MPLKIP, KATNIP, TULP4,
DCBLD2, IMP3, SLC37A1, TEX9, ELOVL3, WWOX, TSNARE1, LHX6, CFAP69, FAM219A, SRSF9, CCDC175, ZNF827, IRF6, PUDP, CSTF2T, BCL2L11, B3GAT2, VPS37D, DMRT3, IFI30, RNF38, ERC1, PPWD1, PLAAT3,
ITPRIP, ZNF653, RPP40, NDRG1, ZSCAN26, CNEP1R1, HMGB1, GLI3, ERAL1, PIK3AP1, WDR37, PQBP1, KRT3, ARRDC1, ADNP, TRIM27, CAMK4, KIF21A, SLC39A14, NFIX, TMEM175, TAF11, ACBD4, TSACC, GOSR2,
NDUFC2-KCTD14, ETV3, MKNK2, SERTAD1, CRIP3, UBR3, DNAJC1, FPGS, RNF145, TBC1D2, RPL36A, MRE11, CCL22, POLR1E, UGGT1, BCL2L14, KIF18A, GBP2, MRPS18B, RTKN, PARN, CAMK2D, TENM2, SLC10A3, VASH2,
SLC2A11, SCD, TMEM216, MED16, P4HA1, CYFIP2, FOXK2, CYP4F3, PASK, ITCH, FASTKD1, TNNT2, ZNF165, KCNJ3, PARP6, PLSCR3, MPZL3, ZNF384, CELSR1, LRBA, VPS35L, TXN, MIMS1, ACTN2, ITGA11,
SERGEF, PHKA2, MRPL44, CA14, GCAT, RPS3A, SPIDR, UBE2C, AMER1, AMIGO3, GPR108, CCDC92, MARCO, ARHGEF7, STX8, PPP1R10, LRRC14, DENND11, TMEM132A, CLPB, PACRGL, MRPS26, ODAPH, SLC26A10P, NECAP1,
MASP1, PMF1, DDA1, THOC3, SRP19, CHRNB3, SERINC3, RRM2, SCN9A, KYAT3, COXFA4L3, TRPC3, NR1H4, KIR3DX1, G3BP2, CNNM2, MSRA, SCG5, TIGD7, MACF1, OTUD4, MCU, CELF2, BCHE, RIT1,
NR2F2, SCD5, ENTPD4, TANK, FCMR, CBX5, KIFC3, CKS2, DEPP1, FDFT1, ZG16B, UFD1, CD244, CCDC126, S100A3, PSMB6, S100A12, CASP10, ST8SIA4, TMEM198, MISFA, GLRX5, WBP1, FGF9, TMUB2,
CDKAL1, TENT2, FZR1, ZNF670, SLC16A3, S100A4, ORMDL1, CTTN, TM6SF1, FAM133B, STK40, CHEK2, POLD4, ARID3A, PBX2, PFKFB2, GAR1, CWC27, COG3, TOMM5, RIN2, CROT, FZD2, ADAMTSL1, CLMB,
SPG11, PRIM2, FMN2, RYR3, TYROBP, STX4, GOLGA3, TRAK2, NINJ2, THADA, MEF2B, HSPA8, DIXDC1, OSBP, TLNRD1, SLC22A23, UNC119, WT1, ZNF436, BDKRB1, RANBP17, SWSAP1, MAP3K7CL, CCDC12, EXOSC4,
RNF149, KRT86, SHOC1, FOS, LMBRD2, DPM2, HIGD1A, ATP13A1, TMEM167A, LUC7L3, ICA1, EXOC3L1, SGO1, THSD7A, ZFYVE9, KHDRBS2, SREBF2, ERBB3, ACACA, ACMSD, DLAT, CACNA2D1, DSE, NEDD8, KCTD15,
AHCY, IFI27, NUTF2, MAN1A1, VRK1, CYB561, SLC39A13, SLC11A1, NENF, CRLF3, EIF2AK4, NMT2, ZFYVE1, ERI1, POP1, S100PBP, PHLDA2, SYCE1L, DPP7, SIPA1L1, RNF2, BUD13, ODC1, LRIG1, H1-3,
IARS1, TTI2, CPB2, WDR19, AASDH, EGFR, KMT2C, CA9, LPCAT2, LRRC52, CHRNB1, ZIC4, CEP135, CAPN7, SUSD3, FAM81A, BOC, NDUFAF8, MRPL28, TUBB3, CCDC192, CUL4A, PITPNM1, PCDHB9, OR1L3,
PLPP6, TYMS, UNKL, MTERF1, FIGN, ZNF169, TRAIP, S100A10, MTCP1, SCMH1, RAB13, CCNB3, SHB, METTL25, ACOX1, BRAF, POLR2B, WBP11, EIF4A1, ETFA, MPPE1, LUZP1, ZNF557, HDC, PINK1,
SFPQ, GFM1, PRDM15, DARS2, CGB2, TATDN2, CRKL, RTL5, TRAPPC5, SYNCRIP, RNF223, CNTRL, PHF2, TAF15, CDH15, PACC1, TRPM3, GARS1, CYRIA, COX16, TNMD, CDKN3, ZNF547, PIM3, TOR1AIP2,
ZNF326, RTN3, SNTG1, GLRA1, PIK3C3, PPHLN1, ZNF696, CUZD1, PLCD1, SLC12A1, AP1M2, PMEL, ETHE1, DEF6, ARHGAP45, MUC6, ATAD2, JUND, CRLF1, OSBPL9, APRT, IFT46, KIAA1217, PTPN4, RUSF1,
ANKAR, KLK2, GPR55, ZNF768, LAMC1, ATPAF2, LCN8, GALNT10, ATG12, ANKRD29, EIF2B3, ICAM3, MEDAG, GRIK2, RLF, CARHSP1, TNFAIP8, MRPL30, EFL1, FBN1, PSMA4, HMGN2, FBH1, METTL8, SYNJ2,
AIMP1, ZNF329, CNOT8, TRIM45, SPRTN, KPNA4, MED15, SNX19, NRG2, ATP6AP1L, SYNGR1, ZMYM2, TMEM63B, STIL, SELENOO, ACAP2, SIAE, TTC39A, TTPA, GALNT7, EPB41L1, MMP24OS, KLHL10, CITED2, ZNF655,
SPPL3, TTLL5, TTC21A, C8G, CTNNA1, THOC2, STARD8, KCTD18, CHD8, RBM25, LURAP1, OBSCN, TUBG2, VEZF1, USP4, SAP18, SIGLEC5, ANP32A, PRELID2, SSH2, COMMD9, ZNF571, DOHH, CYB561D2, SERBP1,
PRAG1, MDK, RBMX, STX3, DYNLT1, PLA2G2F, ACTR8, TBC1D2B, ATP6V0E1, KHDC1L, NEUROG1, CPSF2, GTSE1, GRID2IP, FARS2, RGMB, DOP1B, HNF1A, INPP5E, FHAD1, RANBP6, GXYLT2, BARX2, SNX24, NICN1,
MRPL55, PTBP1, HS6ST3, AGBL2, ALMS1, KLHDC4, ETFRF1, PDZD2, TRPV3, HDGF, KDM4B, LIMD1, ADGRB3, TOGARAM2, RPN2, PPP1R12B, ZNF787, SACM1L, SKA3, EEFSEC, NRDE2, PGK1, ATP1A2, FH, TDG,
TYSND1, LRRC42, PTPRH, CCDC187, JARID2, RPL18A, ARG2, LARGE1, ECSIT, MAFF, CDK11A, IL5, ISG20L2, ME2, B4GALT1, ADGRL1, RBM17, UCP1, ABCD2, PHTF2, ZNF335, BRWD3, CDK13, MOB3C, C3orf52,
RND2, PLAG1, KAT14, OR6F1, TNNC1, NUDT18, AP5M1, RBM3, RACGAP1, RSRP1, SYT8, RIOK3, ACYP1, NSD2, TSHZ1, PRMT1, APELA, MT-ND4L, MT-ATP6, OTUD3, CCN2, SLC2A14, EHMT1, PRP4K, CEP164,
ZNF432, MRTO4, TEX261, SRRM2, KLK3, GPRIN2, P2RX5, GCSAM, GCFC2, ZGLP1, H2BC5, ZMAT5, GOLM2, ZNF235, FAM120A, HSD17B3, H3C1, P2RX1, RTL8C, SHH, ROBO2, STX11, TZMP1, SENP2, S100A6,
CFAP299, L3HYPDH, HTATIP2, PPP1R9A, PLK3, FAM9B, GEMIN4, AMZ1, SCAP, TIGD1, BCL9, CCL27, PDGFC, RBMS1, SETD1A, PFAS, RFX4, COG1, YIF1B, PPT2, UQCRC1, NUP88, SH3BP5L, BLOC1S6, SLC44A1,
ACTR6, WDR38, IL40, MBTPS1, PHF5A, TKT, RAB14, TMEM267, MLXIP, TMEM201, SRPRB, NT5DC3, UBR5, CCRL2, LPAR1, NIPSNAP1, SYCP1, ZNF629, NUDT14, LILRA2, ID3, PPARGC1A, WDR27, TRIM56, PTDSS2,
GTF2IRD2B, JTB, TRAPPC9, PLEC, QTGAL, SPATA32, GTF2E2, EIF1AD, CSNK1D, ATP6V1G2-DDX39B, ACVR1, CCDC51, PRR11, ZNF837, TNNI3K, POMGNT1, ARPC5L, C9orf78, ZDHHC3, INTS2, TP53BP2, ADGRE3, HSPBAP1, SNX7, DUSP11,
BMS1, USP15, MIDEAS, ZC3H6, SGTA, CA11, RBM45, SLC7A7, C4orf33, C5orf34, SGSM2, ANLN, SH2B2, C3orf80, THUMPD3, GPBP1L1, ANK3, ADTRP, HAAO, MCF2L2, NLE1, NFATC3, BAZ1B, DENND6B, MBOAT7,
SOX6, POLDIP2, SULF2, PSKH1, SORCS2, G6PD, ITGA4, ADGRF3, GLYATL1, SRGAP2C, ZMYND10, SBNO1, AFF4, GSTO2, TMEM9, LIPA, RNF114, NAP1L1, MYO9B, CNTLN, HOXC11, CRIPAK, RPE, SLC9B1, COL12A1,
CCDC61, ZSWIM7, EPN2, TXNRD3, OCIAD1, ZNF816, NT5C2, ARL14EP, ZNF746, PITX3, POLB, TOB2, ZNF383, MAB21L4, SLC1A5, GNAQ, KIAA0513, SPATA12, C1GALT1C1L, MYO1E, MITF, PET100, IFT20, TAFA3, TMT1B,
ZNF644, RAB22A, EXOC3, POGLUT2, NUP205, RNF19B, TNPO3, GAA, ELMOD2, ABCA3, CPEB4, ZNF554, TMEM229B, SNX18, NDUFA10, XDH, SURF1, SLC29A1, NIT1, SLC4A5, UBXN1, TP53TG5, CFAP20, SSPN, ZNF703,
ZNF230, ADK, IRF7, LRRC37A3, ATF6, TERF2, DHX38, CYBA, TAF1C, ACD, CEP350, CIP2A, UBE2K, GNPAT, RMND1, KIF21B, IBA57, GATC, ESPN, DENND2B, ARID5A, NCBP2, TSPAN18, RPL21, FGF22,
YDJC, PAQR4, C14orf93, OAZ1, CCT7, SCRT2, SP1, COL4A6, LYSMD3, CILK1, ABCA6, DMTF1, TDRD6, ZBTB20, PRKAR2A, ZFP41, GCN1, NGRN, ISG20, DOCK6, ERCC3, STK24, PHLDB3, TAS2R14, VIL1,
KIF26A, PARP10, ROCK1, ARMC6, BCAR1, PRUNE2, CHN1, MAP3K6, PLEKHA7, PRKRA, CCNJL, CCBE1, KCNK5, CIAO2A, DIO2, SPTLC2, PCNP, KIF4A, OSBPL10, TACSTD2, ZNF530, C5orf63, HES7, YY1AP1, PTPN23,
SCG3, C2CD2L, SFMBT1, SLC25A45, MRPL22, SLC33A2, PTK2, BMP8A, H1-2, NDUFA5, SLA, PRXL2B, CST6, SLC35G2, MTG1, CD52, ATP10D, TMEM171, ADCK5, SULT1A1, KCNN2, MPZ, FN1, TMOD3, COPS3,
MAML2, ZNF8, CREB1, ARTN, PNO1, HACL2, NOX1, IFNGR1, UBQLN1, BATF3, TRAM1, RPUSD3, SMAP1, NCF4, JAGN1, ZNF438, PPP2R5B, GAK, CASR, IL3RA, NACA, SPATA33, TENT5C, TMEM248, EXO1,
DGAT1, RPS18, SLC4A7, OR2G2, PERCC1, MB, GRIP1, S1PR1, BCL7C, NEUROD4, NHLRC2, WSB2, LETM1, EXOSC3, FASTKD4, COLGALT1, CD28, HDAC10, DCHS2, SHQ1, WDFY3, KCNAB1, YJU2B, CIMIP2C, UBN2,
ZNF764, KRCC1, EMC1, FGF8, DNAJB6, PLEKHA8, ABHD6, SKIDA1, SLC25A22, VRK3, SAFB, PMVK, DNM1, IPO11, C1orf74, ZNF83, B4GALT6, MMP15, WDTC1, RASA1, FAM3A, STAU1, FAM227A, SERPINB10, CHMP3,
PHF24, BECN1, ZNF280C, ZNF511, DHX15, DRC12, ATG4C, GOLPH3, ZC3HAV1L, ZFAND2A, LRP2BP, ZNF283, UQCRQ, ZNF770, CRISPLD2, ZNF426, SEL1L, CEP104, RBBP4, ARL8A, SLC38A6, WDR73, CSGALNACT1, NLK, RELB,
OIP5, GLIS3, HEXB, KPNA6, DUSP1, MRPS28, GNPNAT1, HOXA9, IRX5, TBX18, PEX6, COXFA4L2, SGPL1, HNRNPF, TACO1, MRTFA, ZSCAN9, SNX1, EVPL, NCAM2, PHRF1, G6PC3, TLCD3B, ADA, RPL37,
DAB2, RASGEF1C, PIK3R2, ATF1, VPS13C, COL1A2, CADPS2, PDLIM2, IGHV4-4, H2AC11, CMSS1, SORBS3, TERF1, TMEM101, CTNNBIP1, CORO1B, PDE4C, APOBEC3G, NUBPL, AGPAT4, PYCR2, TSR1, ITGA10, GALR2, SMIM7,
NUP107, TRAF7, ATF7IP, BICD2, TCERG1, RRP36, ENAH, IL27, HYPK, GPATCH2L, NSMCE1, RARG, NSMAF, TBL2, TRIM41, RRS1, RHOJ, GRAMD1B, C1QBP, EXO5, UBE2F-SCLY, MRPS10, ZNF324B, HNRNPUL1, CYTH1,
ADPRH, MSH4, ICAM4, SLC37A3, NCBP3, RETREG1, CCDC149, SELENOH, ARPP19, ABHD16B, SDR42E1, NAV2, UQCC3, PAPOLG, RBL2, TRAJ47, RUVBL1, RPL29, CTR9, FSCN1, GKN1, IFT74, ACAD9, ACSS3, ALG3,
PJA1, FBXO28, BRINP2, TNR, OR11G2, SUMO3, CST2, PPP2CB, ZNF670-ZNF695, RNF170, PAXIP1, ITGB2, VAT1, SMAD3, RAF1, H2AJ, SPATA7, RPL17, PIWIL4, PAFAH1B2, FTSJ1, RPL13A, CCL4L1, SLC39A6, HCST,
SEC22A, ARPC5, GABARAPL1, NBPF1, TSC2, ZHX1-C8orf76, MYSM1, RAB11FIP1, WHAMM, SNRPA1, DOLPP1, C4orf51, AGGF1, SLC25A10, IGF2R, UBA2, UBTD1, BCAS3, EPHB2, CCL5, APOBEC3H, RPL11, PITPNA, RGS18, POU4F2,
LYL1, POLR1D, STRA6, ALG10B, XRRA1, TNRC6C, ZPR1, BORCS7-ASMT, APOL2, SRP54, RMND5B, VPS26C, AAMDC, IGHG3, PLAA, LRCH1, PKD2L2, HLX, MFSD8, PALMD, TRIP13, GAD1, ZMYM3, LTBP3, SRP68,
TDRD3, CEBPZOS, ADAMTS5, ZNF468, TUSC2, RANBP10, VANGL1, UNC13D, NOL9, ZNF174, PARD3, PSMB3, MYO10, PLEKHG4, AP3D1, CSRP1, PITRM1, SRI, SETD9, ARHGEF28, KAT2A, SH3BGRL3, TMEM221, CABLES1, PHKG2,
TFAP4, YAP1, TTLL6, RHOU, DNAAF5, TSG101, ADAT1, DTWD2, DENND4C, IMPG1, SCIMP, GANAB, RCC1, COA5, NDUFB1, BMAL1, CHMP2A, LRRCC1, TPD52L2, STARD9, ANKRD22, ANK1, RNF44, FBXO48, ARSG,
RPSA, CD84, MATN2, ADGRV1, M6PR, ZDHHC8, BRPF3, MND1, FNBP1L, CDCP2, RPL5, TTC24, DOT1L, COX10, ZBED8L, FABP5, ENDOG, UPF3A, PPCS, IKZF3, HMSD, SF3A3, LGALS9B, WDR83, TMEM42,
CDC20, TXN2, NCBP1, NANOS3, MSX1, DBNDD1, CKAP4, DIPK2A, RSF1, PXYLP1, HSPE1, GTPBP6, TCAF1, FIMP1, ROMO1, SNAI2, FBXO15, ZFTRAF1, ZNF74, ANP32E, GFRA3, SENP3-EIF4A1, ZNF184, TASOR, MVB12A,
EPN3, TBL1X, KCNJ9, SNX12, MT-ND1, TDH, SLC66A1, TEX44, FBN2, CIDEB, DPYSL2, TAOK2, GBA1, BATF, SCN1A, NOL8, POR, POLA1, OAZ2, RAD51AP1, ZBTB6, PCDH1, CLMP, SLCO3A1, HPS3,
COL16A1, ADCK1, SEMA4D, PGBD2, PTX3, RAE1, ZPBP, POU2F3, SLC2A2, PATZ1, SMARCA5, KIF22, TRIT1, IFT140, BEND5, SMC3, COL24A1, AURKAIP1, TTC23, SERPINI1, PHGDH, TTF2, SLC2A1, ZNF839, SHPK,
RASGRP4, RAB4A, METTL16, C5AR2, GLCE, EDN2, FLAD1, ZNF625-ZNF20, ZC3H11A, PARP9, BCL10, ATP9B, NDUFS3, GRPEL2, SERPINE1, CCDC88C, CACNA1I, BBS4, LRP1B, SMARCA2, ATP13A4, NUS1, MPHOSPH6, AHI1, LOC441493,
MOB1B, VDAC1, SH3GLB1, LIN37, SULT1C2, OR10K2, UQCRH, DSCC1, NDUFS6, TRAPPC10, ALG8, MLLT1, PPP2R1A, BIN3, RARA, USP39, ZNF385A, DNAAF1, TMEM187, VPS18, GOT1, TDRD10, GPN2, AKAP3, IPO5,
UTP15, HSD11B2, CRK, FAM43A, RALBP1, MT2A, FAF1, XRCC5, RSRC1, RELT, CYP7A1, SPECC1L, TMED7, PSD3, TXNDC15, ANAPC15, CRIP2, CD79A, SIRAL2, ZNF385C, BLZF1, ASAP3, INPP1, YWHAQ, DPYS,
CDK4, PLCB4, SURF4, EMSY, HELQ, USP48, C17orf107, KLHDC3, KLC1, HESX1, SCIN, CTNNA3, MTOR, CEACAM5, SDC3, NOSIP, PDCD11, ZNF665, ROM1, ARK2N, DUS2, TBCD, GH1, AMN, PSMC4,
CLDND1, PTAFR, CUX1, RHEB, CELA2B, ZNF614, MEA1, WIPI1, TIMP1, LPAR3, YTHDC2, INTS14, SEPTIN9, PADI1, PLEKHO1, FDX1, FN3KRP, PODXL, RFX1, STK26, FOXL2NB, COPZ1, MGAT2, NOG, RBM15,
ZFP62, SRSF11, TSPAN13, TALDO1, TRMT61B, MTUS2, LAS1L, CREB3L1, SREBF1, SLC9A8, EIF2S3, LPIN3, TRAPPC14, DCANP1, SLCO2B1, DPAGT1, DPY19L2, TMEM131L, UBA52, RPS6KB1, STXBP1, APOE, PEX39, ZNF311, GFAP,
YWHAG, NHP2, TP53INP1, IRF4, DENR, ST13, LRRC32, RNF151, GPR183, CD6, ANXA3, SUPT16H, CDC42BPA, ZNF783, CNNM3, CYTIP, RAB18, EED, VPS4A, CMPK2, GRK4, TMA16, MTBP, HP, EIF4G1,
CRELD1, NRARP, NKG7, SCTR, MYCBP2, CCDC148, ZMAT4, MAT2B, NOC3L, CYP3A5, BRD9, ZNF484, RAP2B, PTPRE, ADPGK, CLDND2, HLTF, REX1BD, SLC38A10, DVL3, SLC25A28, PLEKHG4B, MIR9-1HG, TIMM9, CEP57,
ISCA1, TNRC6B, TRAJ30, VPS41, PPP1R42, C18orf32, INPP5B, NSRP1, OTOR, HNRNPA3, UBC, RBM28, TRIM36, ANKRD6, PLRG1, CWC15, ABRAXAS2, CLEC12A, SAMD9L, DHX34, NUGGC, PUM2, ERG28, ATL2, PFKL,
LYPLA1, PIP4P1, RAB4B, GFI1, WDR25, OXSR1, ROS1, DHRS4L2, SYVN1, ANTXRL, KCNK12, ACAT2, DEFA4, SYCP2, ZFAND1, UQCC6, FAM86B1, KCNG1, LEMD2, FADS2, NSUN3, EDEM1, MAFG, KHDRBS3, NUF2,
C5orf22, RBSN, LSAMP, CACNB1, HELB, PREB, NOX5, MYD88, IL2, THAP9, POLR3D, TUBGCP3, TDRKH, ZNF630, CCDC9B, ARL8B, SOSTDC1, EPS8, TRMT1, CBX1, DNAJC8, ID1, BCR, SNORC, NOL6,
RRM1, SLBP, CUTC, PPP2CA, KLHL12, LRRC45, DOC2A, CLDN6, P4HTM, BCAR3, DUSP16, ARIH1, VPS16, PTH, AP3S1, AFG2A, GNL2, TYW1, GCGR, CTDP1, SPMAP2L, COX7A2, ZNF75D, MYL12B, INKA2,
CLEC16A, SYNGR4, WDR43, SLC12A6, SCAMP5, PPP1R18, EPAS1, TNFRSF9, DCAF13, ARMC9, ZNF573, ABHD13, GALNT6, SRPK1, CAB39L, ATPAF1, TMEM60, GGA3, L3MBTL3, FAIM2, MORN2, PRPS1, MRPL9, DBNL, RPS11,
NHSL1, ANKS6, OR51A2, TAOK1, MAP1LC3A, FAM174C, UBAP1, ZNF32, ALKBH3, MRM2, RAB23, POLDIP3, KLHL6, TRMT13, ADIPOR1, ALKAL2, COL27A1, MIA3, APTX, NAA35, SLC20A2, NUDT17, WIPF2, SNRPD3, SQOR,
HMBOX1, TMEM45A, DBN1, MELTF, ZNF57, OSR2, EBF3, CCDC134, PLA2G6, RAVER2, UBN1, PTPRA, RBM14, SPMIP4, RASSF2, TRPT1, PPP5C, MAPK6, PARP1, ANKRD49, UGP2, LRRK1, MTRNR2L5, TOP3A, MRPL37,
CRELD2, KIAA0319, LAYN, ABCC10, EIF4A3, SPA17, DHX29, HOMER1, SYNJ2BP, CDHR2, LRG1, FSHB, ZFP28, MED25, CATSPERD, SAXO5, CES1, ECHDC1, TAB1, ANKRD53, ADD1, LTB4R, AIPL1, PDSS1, ZSCAN31,
CACTIN, GIT2, PRC1, IGFBP3, CNOT10, WDR1, PRDM6, POLR3G, GGN, ZNF398, LY6K, MEF2A, BANK1, PUS1, CRYL1, TSPAN14, RPL35A, MROH2A, GLT8D1, ZNF10, MN1, GABARAP, CDK18, TULP3, LMNB2,
C1QTNF6, SMARCD1, RAD50, CCDC3, S100A11, KIF15, JDP2, ENTPD2, BTG4, METAP1, GNAS, IFT56, PRSS23, NRAS, GALE, DAO, NCKAP1L, NOXRED1, CCDC30, CLPX, GDF5, FOXJ3, FFAR3, BUB1B, ITGAX,
DNAJC2, EYS, RIOK2, ZNF334, GNAT2, C1QTNF2, EFCAB7, TDRD7, TRIB1, EXOC6, DAP3, RBBP8, WDR33, IREB2, ACAD10, CEMIP2, CALM2, MAN2A2, EIF5A2, TIAM2, HIGD2B, VPS11, VPS29, DKK4, NBR1,
GOT2, COX5B, SCYL3, CYS1, ARHGEF2, ABTB2, ITPR1, CACNA1S, GTF2F2, DGKI, CEP41, IDH3G, GABRP, RGS12, EPM2A, POP4, MRPS23, AGT, TGM2, DISP3, DEPTOR, ABCD3, C2orf66, TOR2A, PTK2B,
ECHDC2, DOCK8, ETNPPL, CELF1, PUM1, ZNF662, DEPDC4, ASIC3, HARS1, TMEM9B, TAF9, TASL, FOSL1, ZNF35, ASS1, USP3, ALDH1B1, CEP55, MYO19, RCN3, LARGE2, RNF19A, PIH1D2, PDE2A, ZNF843,
SMAD7, MGST2, RAB11A, WDPCP, TIMM10B, PRPF38A, RALGPS1, TTC19, ANKRD40CL, ZFP91, SMPDL3B, SMIM10L2B, TSPOAP1, AAGAB, PPFIBP1, RPS4X, CAND1, FAM199X, MDM2, PLAU, CISD3, BNIP2, PDCL3, GGACT, OVCA2,
MANEAL, TNKS, UBQLN4, RAB40B, TMEM126B, QPRT, TSPAN15, SLC25A44, SEC63, MED22, IGLV3-1, MED13L, GUCY1A2, CDH19, ANKRD2, ATXN7L3, AP2S1, COA4, CIMAP3, ZBP1, IL21R, WWC2, PAIP2, FCF1, SNRPB2,
DYNLT5, SUB1, ZNF12, NAT10, LYRM7, AGPAT1, GFUS, MARK4, TREM2, ASMTL, DDX21, MCCC2, AMPH, SERINC4, METTL15, TOR3A, GIGYF1, SH3BGRL2, ITGBL1, DNAI1, RHAG, KIF17, CCR10, DDAH2, DNM2,
POFUT3, PTCD2, TRPV6, PAN3, TMEM238, P3H2, SPOUT1, EPS8L2, CC2D1A, IGLV4-69, KDM1A, GYG1, TMEM222, DNAH8, DDX18, XPNPEP1, TOMM34, ZNF582, KCNMB2, LIME1, HMGA1, VPS39, ELANE, TRIM7, TPGS1,
TFG, ADAM32, GUF1, SH3BGR, SLC25A40, UBOX5, ZNF121, MTMR4, RASA2, GATM, RNPC3, CARD8, MAPKAP1, BCAP31, TINAG, CAST, SCAF8, ARL6IP6, ELF4, PER1, SMG5, CTSE, NTN4, ADAMTS12, EIF1B,
TIGD2, TGM3, GPX4, TSLIG3B, SMG6, RASSF4, DCAF17, BOD1, UBE2I, COX20, CD37, PRRC2C, RFC1, JUNB, ZNF449, ITGB8, ZNF141, MSMP, TICAM1, CDC42EP1, TAGLN2, PEBP4, FUNDC1, NR4A2, CLIC5,
PTP4A2, TRANK1, OTUD6B, DENND2A, ADAM19, CCDC86, ABCB10, MSRB1, RHOA, ACCSL, CYB5R1, TMPRSS2, ARMCX2, MYL5, AKAP1, GLIPR1L2, VPS51, RB1, POFUT1, DCAF7, MINDY2, SORT1, HCN1, GTF3C4, IDH3B,
ALPK1, TDP1, ADORA2A, UBE2D2, GPR162, MEAF6, PNPLA3, SLC25A11, SKA1, CLDN4, CCNB1, TSPYL2, QSOX1, LRRC47, ZFC3H1, ITGA3, CD80, GRAMD4, OAT, VARS1, PTGER4, IMPACT, CS, WRNIP1, ACTL10,
STK32C, SYNJ1, ABHD14A, RUNDC1, TMEM129, VMP1, UBE2D1, KDSR, NRXN3, CRHR2, SLC6A5, METTL17, CNBP, NKAPD1, TNF, KCNJ5-AS1, AGTPBP1, CNOT4, AGK, BHMT2, SCNN1D, RAC3, ZCCHC24, PSIP1, ENO4,
SYNRG, SLC39A7, TOPBP1, TMEM183A, BRCA1, RRAS, NUBP2, SCAND3, POU2F1, IGLV1-47, KCNIP1, SNAPC2, RPS25, OAS1, IER2, ZNF273, SRSF6, HERC3, SUCLG1, YIPF4, ZNF350, MFSD11, PTTG1, ITGAE, UBR2,
PRKACB, UHMK1, DCTN3, SLC15A3, EMC4, THOC6, GATB, ALOX12B, CLTB, TMPRSS3, NCOA2, RNH1, GHITM, PKM, PTPRC, ANKMY1, CDCA3, MAEA, EFNB1, ARMC12, WDFY2, DDX60L, DSTYK, CLPSL2, GATD1,
PRR7, SCGB1D2, JAK1, WDSUB1, LZTR1, MRPL4, CDK10, YWHAZ, DDX20, TTC13, SH2D4A, PDIA5, HOXD9, TEFM, CFAP184, IL10RB, NOS3, DNAJA4, ADRA2A, IL12A, H2BC18, DNAAF4, POLM, MITD1, IMPA1,
CSNK1G2, TUBGCP2, MBD1, BHLHA9, BARX1, RBM12B, KLHL24, AAMP, ARMH3, RIPK3, THAP4, CCT2, KMT2B, RPL3, CAPNS1, ARHGAP18, PPP1R3C, CBX4, STARD3, ZBED4, PLD4, ESRRA, TLE6, PEDS1-UBE2V1, NEK6,
PITPNC1, RHOD, TMEM26, ALG12, TMC4, ZFP82, SCN11A, ZFTA, TFEC, PPP2R5A, FSIP1, SNRPD2, RAB11FIP2, ANO5, CCDC146, PLA2G4C, NT5C1A, CDIN1, PDE5A, UTP23, EPB41L3, EP400P1, OR51D1, SLFN5, SMS,
SLC25A20, MICAL1, MTARC2, FIBIN, RASSF7, GTF3A, PBX3, NRBP1, RAP2A, FAM76A, GOLGA4, URB1, NOB1, GHDC, LTO1, BCL2, SMTN, CDK5, TEP1, ROBO3, TIMM21, PFDN4, NAP1L4, SETMAR, SCO2,
NUP58, PDLIM5, DTL, PRPF4, EFCAB14, RGS3, SGMS2, TRABD2A, SUGP1, KCNQ1, WFIKKN1, ENTPD6, OIT3, RTL8A, TLR5, MAP3K13, PHF10, VSIR, C16orf54, SOWAHB, GJC3, RARRES1, ZNF566, MX2, SLITRK5,
ACOX2, FKBP3, EMG1, TESK1, NXNL2, ARHGAP11B, GSTK1, SLC12A4, ACSL4, BRI3BP, EFNA2, ANKRD55, ANKHD1-EIF4EBP3, PCMTD1, HS3ST1, ATRN, LRRC41, TRGV1, KITLG, NUDT6, GPHN, INPP5K, RARB, BAALC, ELP3,
DNAAF11, SLC60A2, SPSB3, TMEM8B, MCM3, TCF7, MFAP3L, MXD4, IWS1, PPP1R7, ATIC, ACYP2, TREX1, ETFDH, NXF1, CHSY1, RIBC2, CDC123, CCDC170, ZFYVE21, PNPLA1, TPM3, CLEC10A, STPG1, GZF1,
POLR2H, EGLN2, CDC23, ING5, TTC8, MLF2, DHX35, VSTM2L, AGO4, LMO2, TRIM34, SEC23B, ATAD3B, CDYL, RHBDD1, FAM78A, CYP2S1, ZNF302, MYBPC1, IGKJ4, IFI35, ZFYVE16, APOBEC3B, AGBL5, CD38,
CPT1C, RAB31, NCBP2AS2, IPO4, KRTAP2-4, CCDC77, IMP4, PITPNB, SVOP, CEP131, UTP3, QRICH1, BROX, S100A5, CIPC, IL16, CDKN2AIP, KMT2D, TRAF3IP3, RNF216, CORO7-PAM16, MRPL49, ESRP2, FREM1, DCLRE1C,
NAPA, PHOSPHO1, TSSK3, SP4, GAS2L3, ANAPC2
